Organism: Caenorhabditis elegans
Source: WormBase anatomy annotations

Genes expressed here (1):
- lin-12 (lin-12/Notch intracellular domain): WBPaper00041419

Structure: Ep nucleus
nucleus of pedigree Ep
Identifier: WBbt:0001985
Parent terms: is a nucleus; is a Nucleus; part of Ep
